Organism: Homo sapiens
Source: ChEA3 tissue library, retina
Content: genes co-expressed with the factor in samples of this tissue

Co-expressed genes (300):
POU2F1 WDFY3 ASH1L ERCC6L2 INO80D RC3H1 KMT2C ZNF292 BIRC6 SUGT1 ANKRD36 BDP1 ATM CEP350 ZNF644 ANKRD36C CENPC PCM1 ACVR2A ARID2 ATAD2B BLTP1 ZNF484 SETD2 ZNF141
PHF3 ZBTB20 TET1 ZNF462 XRN1 FRYL ZNF678 ZNF638 ANKRD26 ADGRV1 FAM135A PTPN4 KIAA1958 PPP1R9A ZBTB37 NPAT CHD7 NHLRC2 TET2 CXCR6 TBL1XR1 SHPRH KDM5A LCORL NBEA
FBXL4 BRAF QSER1 N4BP2 ANKS1B USP34 CNOT6L QTMAN DST RIMBP3C ZNF451 UBN2 PUM1 PRR4 NECAP1P2 SP4 RGS22 ARID1B KCNA3 BAZ2B STXBP5L USP37 YAF2 ZXDC NIPBL
NRXN1 KRIT1 STRBP HMX1 ZNF252P SEC22A KIF1B RBM12B HADHAP1 TTC21B MON2 GPATCH2 RLF GUSBP9 MED13L AKT3 KIF27 CSPP1 RFX3 CADPS SYNE2 MTCL3 ZGRF1 RP11-213G2.3 DENND4C
DMXL1 ZBTB44 ST7L ZMYM2 ZNF250 ZDHHC21 BOD1L1 ZNF660 HECTD4 CRB1 PHIP THAP12P2 ALMS1P1 UBR3 SBF2 RALGAPA1P1 SCAF11 PCDH9 ST18 KANSL1L AC092835.2 RIF1 MAGI2 AC092881.1 ZNF717
SNX13 HDAC4 ZNF398 ANGPTL1 ADGRB3 FRG1HP ZYG11B PIKFYVE MAP3K4 TUT4 CLASP1 SCAF8 ZBTB11 TAS2R64P HYCC2 MYCBP2 GIGYF2 TMEM161B RP11-393I2.2 AP000857.2 TRDMT1 PREX2 NAT8 AC159540.14 ARHGEF33
GON4L CRYBG3 N4BP2L2 LRGUK GPR22 TRMT10B GUSBP2 CSRNP3 REV3L ZNF510 PHC3 ARHGEF12 ZNF354C PAPOLG AVL9 NCOA2 RP11-482L11.1 FAM185A GDAP2 RP11-486G15.1 ARMC8 NEK4 SSBP2 TOGARAM1 FNTA
DCHS2 RASGEF1B PPP6R3 RP11-1023L17.1 PSAPL1 MBD5 TPTE2P5 KCNB2 ADGRL3 HEATR5B LCOR KAT6A DISP3 FGD4 ANKRD36B C2CD3 PCF11 HFM1 ZNF608 FZD3 SLCO5A1 WDR33 TAF13P2 USF3 RP11-1264N5.1
MACF1 PDS5B CWF19L2 PTPRG CEP295 RREB1 CPLANE1 REPS1 ATF7IP CCDC66 SPICE1 CROCCP3 DENND1B MPHOSPH9 RSBN1 ZEB2 ZBTB10 GADD45G HNRNPDP2 AMER2 ZNF124 NR2C2 RP11-124L9.1 ZNF736 OXNAD1
CLASP2 AFG2A ACTG1P18 ANGEL2 LRIG2 RP11-606P2.1 TACR1 SUGT1P3 INVS CTD-2530H12.5 FAM184A TRIM33 SENP5 RNF169 EMSY IGSF9B ZBTB43 DOP1A AGO3 HECW2 MAP3K13 NAA35 MEIS1 AC019070.1 HDAC9
RANBP2 THSD7A MPDZ ALMS1 MAGI3 UBR5 ANKRD17 CNTLN PCDHGB9P GAPDHP42 ZNF518A ZBTB40 CASTOR2 STX19 LRBA RP11-306K13.1 RP11-974F13.5 BMS1P2 PTAR1 FOXP2 NFXL1 CNTRL AKAP9 RADIL MARCHF1
CNOT2 CEP162 RP11-154D3.1 NSD1 ZNF654 HACE1 ARFGEF1 PPFIA2 GRM8 ANKRD20A2P RP11-311B14.1 KAT6B GRIA4 RP11-46A10.6 FAT3 TRIM13 THADA TTC23L RP5-1021I20.4 SENP6 PCDHGB8P MAGI1 SNTG1 AF131215.1 RSBN1L

Transcription factor: HMBOX1 (homeobox containing 1)
